Compound: RESVERATROL 4'-METHYL ETHER
Species: Homo sapiens
Database: Probes & Drugs

Targets (8):
- ALOX12 (arachidonate 12-lipoxygenase, 12S type): biochemical pActivity 4.7
- CYP1A1 (cytochrome P450 family 1 subfamily A member 1): biochemical pActivity 6.8
- CYP1B1 (cytochrome P450 family 1 subfamily B member 1): biochemical pActivity 5.69
- KDM4E (lysine demethylase 4E): biochemical pActivity 4.65
- LMNA (lamin A/C): biochemical pActivity 4.95
- PTGS1 (prostaglandin-endoperoxide synthase 1): biochemical pActivity 4.59
- PTGS2 (prostaglandin-endoperoxide synthase 2): biochemical pActivity 4.71
- RORC (RAR related orphan receptor C): biochemical pActivity 5.65
